cytoskeletal adaptor activity
Schizosaccharomyces pombe, Gene Ontology annotations

The binding activity of a protein that brings together a cytoskeletal protein (either a microtubule or actin filament, spindle pole body, or protein directly bound to them) and one or more other molecules, permitting them to function in a coordinated way.

Identifier: GO:0008093
Parent terms: is a protein-macromolecule adaptor activity
Child terms with annotated genes: cytoskeletal protein-membrane anchor activity (15); spindle pole body anchor activity (8); actin-filament cross-linking activity (3)
Aspect: molecular function
Evidence codes: EXP inferred from experiment; IDA direct assay; IMP mutant phenotype; IPI physical interaction

Genes annotated directly (4):
- mal3 (microtubule-binding protein Mal3): enables, IMP (part of protein localization to microtubule) PMID:12894167; IDA (has input tea2) PMID:15665379; IPI with dis1 (occurs in microtubule plus-end) PMID:27872152
- rng10 (protein Rng10): enables, IDA (happens during mitotic M phase; has input rga7; occurs in cell division site; part of mitotic division septum assembly) PMID:30840879
- rng2 (IQ motif containing GTPase activating protein): enables, EXP (has input cdc4; occurs in mitotic actomyosin contractile ring; part of mitotic actomyosin contractile ring assembly) PMID:21376595; EXP (has input myo2; part of mitotic actomyosin contractile ring assembly) PMID:21422229; EXP (has input rlc1; part of mitotic actomyosin contractile ring assembly) PMID:21422229
- tea4 (tip elongation aberrant protein Tea4): enables, IMP (has input tea1; has input for3; part of establishment of bipolar cell polarity) PMID:15809031

Further genes annotated to more specific terms (26):
- fim1 (fimbrin)
- num1 (dynein-anchoring factor Num1)
- stg1 (SM22/transgelin-like actin-modulating protein Stg1)
- mzt1 (putative mitotic spindle organizing protein Mzt1)
- pcp1 (gamma tubulin complex linker, pericentrin/kendrin Pcp1)
- cdc15 (F-BAR domain protein Cdc15)
- arp1 (centractin family actin-like protein Arp1)
- bzz1 (diacylglycerol-binding protein Bzz1)
- cut11 (spindle pole body docking protein Cut11)
- end4 (clathrin adaptor End4)
- csc1 (FHA domain-containing protein)
- jnm1 (dynactin complex subunit dynamitin)
- mug5 (protein mug5)
- ppc89 (protein Ppc89)
- mid1 (anillin-related medial ring protein Mid1)
- sad1 (protein Sad1)
- blt1 (ubiquitin domain-like protein Blt1)
- mto1 (gamma tubulin complex linker Mto1)
- kms2 (protein Kms2)
- mto2 (gamma tubulin complex linker Mto2)
- ain1 (alpha-actinin)
- ent1 (epsin)
- fic1 (contractile ring-membrane anchor Fic1)
- hob3 (BAR adaptor protein Hob3)
- msd1 (microtubule-anchoring factor Msd1)
- imp2 (F-BAR domain protein Imp2)
